Compound: NSC-613604
Species: Homo sapiens
Database: DSigDB
Evidence: ChEMBL activity

Targets (1):
- CYP19A1 (cytochrome P450 family 19 subfamily A member 1)
